TAC3 (Homo sapiens): relations recorded in curated interaction databases

TAC3 interacts with AKAP7 (BioGRID) [PMID 33961781]; CCDC90B (IntAct/BioGRID/HPRD) [PMID 16169070]; ELP1 (IntAct/BioGRID/HPRD) [PMID 16169070]; EMC4 (BioGRID) [PMID 33961781]; FEZ1 (IntAct/BioGRID/HPRD) [PMID 16169070]; GPRASP1 (BioGRID/HPRD) [PMID 16169070]; H2AC11 (BioGRID) [PMID 33961781]; H2AC13 (BioGRID) [PMID 33961781]; H2AC15 (BioGRID) [PMID 33961781]; H2AC16 (BioGRID) [PMID 33961781]; H2AC17 (BioGRID) [PMID 33961781]; ITIH2 (BioGRID) [PMID 33961781]; JPH3 (IntAct) [PMID 32814053]; PRB1 (BioGRID) [PMID 32296183]; PRH1 (BioGRID) [PMID 32296183]; PRH2 (BioGRID) [PMID 32296183]; PTN (IntAct/BioGRID/HPRD) [PMID 16169070]; TACR1 (HPRD) [PMID 12727971]; TACR2 (BioGRID/HPRD) [PMID 7961636]; TACR3 (HPRD) [PMID 8990205]; THNSL1 (BioGRID) [PMID 33961781]; UBC (BioGRID) [PMID 23314748]; UBR1 (IntAct/BioGRID/HPRD) [PMID 16169070]; VOPP1 (IntAct) [PMID 16169070].